PMC10474740__F2
Homo sapiens, Harmonizome dataset PFOCR Pathway Figure Associations 2024

Angiogenesis modulated by CD93 and its natural ligands IGFBP7 and MMRN2: a new target to facilitate solid tumor therapy by vasculature normalization (Pathway Figure Optical Character Recognition, )

Study: PMC10474740
Link: https://pfocr.wikipathways.org/figures/PMC10474740__F2.html
Set type: pathway
Association: protein-pathway associations extracted from figures in published literature
Measurement: association by literature curation

Genes (14):
CDH1 FOXO1 IGFBP7 IGF1 MMRN2 SMARCB1 CDH5 IGF1R HBEGF SMAD2 IRS1 CD93 GRB2 SRC
